# systolic heart failure

Organism: Xenopus laevis
Source: Alliance of Genome Resources disease annotations
Evidence codes: IEA electronic annotation

Heart failure caused by abnormal myocardial contraction during SYSTOLE leading to defective cardiac emptying.

Associated genes (4):
- nppb.S (natriuretic peptide B S homeolog): marker via orthology, IEA based on NPPB (Hsa)
- hspa1a.L (heat shock protein family A (Hsp70) member 1A L homeolog): marker via orthology, IEA based on HSPA1A (Hsa)
- hspa1a.S (heat shock protein family A (Hsp70) member 1A S homeolog): marker via orthology, IEA based on HSPA1A (Hsa)
- nppb.L (natriuretic peptide B L homeolog): marker via orthology, IEA based on NPPB (Hsa)

Identifier: DOID:9651
Synonyms: Systolic Heart Failures
Parent terms: is a congestive heart failure
